microRNA set: SHC-mediated cascade:FGFR3
Species: Homo sapiens
Database: miEAA, miRPathDB Reactome mature

microRNAs (16):
hsa-miR-140-5p, hsa-miR-152-3p, hsa-miR-200a-3p, hsa-miR-200b-3p, hsa-miR-200c-3p, hsa-miR-27a-3p, hsa-miR-365a-3p, hsa-miR-429, hsa-miR-433-3p, hsa-miR-4632-3p, hsa-miR-4643, hsa-miR-543, hsa-miR-548b-3p, hsa-miR-622, hsa-miR-6716-5p, hsa-miR-7109-3p
